Organism: Homo sapiens
Source: CellMarker 2.0
Tissue: Lung
Condition: normal

Marker genes (5):
- SPARC (secreted protein acidic and cysteine rich): experiment (PMID 34030460)
- SGK1 (serum/glucocorticoid regulated kinase 1): experiment (PMID 34030460)
- CA4 (carbonic anhydrase 4): experiment (PMID 34030460)
- RGCC (regulator of cell cycle): experiment (PMID 34030460)
- PRX (periaxin): experiment (PMID 34030460)

Cell type: Capillary cell, Lung
Papers: Integrated Single-Cell Atlas of Endothelial Cells of the Human Lung. Circulation 2021 (PMID 34030460)
